GO term: four-way junction helicase activity
Species: Bos taurus
Database: Gene Ontology annotations
Description: Unwinding a DNA helix of DNA containing four-way junctions, including Holliday junctions, driven by ATP hydrolysis.
Identifier: GO:0009378
Synonyms: ATP-dependent four-way junction DNA helicase activity; ATP-dependent four-way junction helicase activity
Parent terms: is a DNA helicase activity
Aspect: molecular function
Evidence codes: IBA biological aspect of ancestor; IEA electronic annotation

Genes annotated directly (4):
- BLM (BLM RecQ like helicase): enables, IEA
- RECQL5 (RecQ like helicase 5): enables, IBA
- SMARCAL1 (SWI/SNF related, matrix associated, actin dependent regulator of chromatin, subfamily a like 1): enables, IBA
- WRN (WRN RecQ like helicase): enables, IEA
